Organism: Homo sapiens
Source: GeneSigDB
Tissue: Leukemia
Study organism: Human
Platform: affy_U133A
Source paper: PMID 16144796, Table41

Genes (18):
AZU1 CD7 CEBPA CFD CLC CTSG ELANE FUT4 GFI1 H2BC8 HCAR3 MPO MS4A3 PRG2 PRTN3 RNASE2 RNASE3 STAR

Signature: Leukemia_Yong06_25genes
Table 4. Twenty-five most significant probe sets representing 20 genes identified by MAS 5.0  dChip  and RMA Agg indicates aggressive CML; Ind  indolent CML. * Probe sets with single nucleotide mismatch according to RefSeq in 2 of 11 probe sequences † FUT4 has 2 probe sets in the array; the other probe set 209892_at was only significantly different by dChip and RMA
